Disease: Sparse eyebrow
Species: Homo sapiens
Database: DisGeNET, all sources
UMLS: C1832446
Class: Finding

Score 0.1 to 0.3 (31):
BRAF, CDC42, DLX4, DPH1, FBN2, LMNA, LRP1, MEIS2, NFIB, SMS, SON, TBCD, TRPS1, ALX1, ARID1A, TP63, HERC1, CHST3, FIG4, ZMPSTE24, STAG2, MAN1B1, LARP7, RIN2, GTPBP2,
PPP2R3C, VAC14, HECW2, WDR35, ANTXR1, HEPHL1
